SW620
Homo sapiens, Harmonizome dataset CCLE Cell Line Gene Expression Profiles

Set type: cell line
Association: gene-cell line associations by differential expression of gene across cell lines
Measurement: gene expression by microarray

High expression (317):
NKD1, SFRP5, GRIN2B, ADAMTSL2, B3GAT1-DT, UTP4, NAE1, NOP56, GFOD2, MYH7B, PROX1-AS1, CYP17A1, ASPSCR1, SF3B3, TANGO6, PCMTD2, THAP11, DDX19A, PROX1, SEPTIN7P2, OR10C1, TFAM, SCN5A, SEC14L4, PLEKHB1,
BRD7, NIP7, DDX28, HLCS, HUS1, SLC25A14, VPS4A, C1QBP, AIFM1, CENPN, FASLG, FGF3, EEPD1, DIO3, PCBD1, KRTAP3-3, FOXQ1, HOXC5, WNK2, KREMEN1, STK38L, LRIT1, CIAO2B, PNLIPRP2, GFRA3,
SP5, DHODH, KARS1, EXOSC6, LINC00460, ATP6V0D1, E2F4, NOTUM, TXNDC17, MRPL38, MPHOSPH6, CMC2, KCNT1, WWP2, REPIN1, PCCA, MON1B, MRPL58, RFWD3, TNFRSF18, AXIN2, POLR2G, KRT40, FOXL2, GRIK2,
ARMCX4, ZNF214, DHX38, CHDH, C2CD5, UXT, PSD2, DEFA5, GSS, VAC14, ADAT1, RANBP10, SPIN3, EDC4, ENKD1, MRM3, ZNF775, MRPS26, EIF5A, TRIM66, WRAP53, ZCCHC18, GJB1, ITPA, GGT7,
LOC100130964, LARGE2, KRTAP3-2, FGD5, TRAF5, HDAC4, TSR2, TKFC, CTPS2, CALHM3, HNRNPUL2, PRMT7, ITPR2, BLOC1S1, ACD, PHYHIPL, AFMID, FAM13C, WWOX, COG4, INF2, KCNQ1OT1, IFT56, LOC151121, DIO3OS,
DUS2, ATMIN, WDR59, PALD1, RBMX2, IL40, FGF19, CBFB, COLGALT2, TMEM208, CNPY1, MAGI1, ASPRV1, TERF2, SNX12, DUS1L, IST1, CENPT, INHBB, IQCH, TXNL4B, PCDH19, ADAMTS18, ASCL2, NOB1,
KLHL25, BEST4, SPATA13, DNAJB7, SLC7A4, PRKAR1B, HMGB3P1, DBH-AS1, GAL, ZNF195, C15orf32, GPER1, FGGY, C16orf46, MACROD1, ZNRF3, TLDC2, NKAPP1, TBXT, MCCC2, ETNK1, FSTL4, ERVMER34-1, PSMD7, LINC00545,
EN2, SEC14L5, CHTF8, MYO15B, GNL3L, DHX33, CIMIP2C, SNRPB, ZNF503-AS1, DNAH12, RCC1, DDB1, PRF1, PSMF1, DOK7, DEPDC7, ELP5, NT5C, NINJ2, ABHD12B, PRODH2, APOO, SLC7A6OS, ULBP3, LGR6,
PCYT2, GOT2, GIP, MCAT, NAXD, C7orf33, SLC1A5, ITGAE, HNRNPF, LHX6, NKD2, NPRL3, DDX3X, TAF9B, ZNF346, PHF5A, SPEF2, HPDL, TMEM163, KRTAP1-1, DKC1, CKLF, HDAC8, NKRF, LINC00525,
PRPF19, EPHB2, IL17RB, AKR1C4, TM7SF3, METTL16, TRBC2, SETD6, SPNS3, KLK1, ADRA2C, ABHD1, COX20, FHDC1, ARMCX5-GPRASP2, NUP160, PDGFA, ACTR5, THOC2, SKAP1, MED21, SPATA42, STRA6, MTREX, DLST,
PGAP2, MRPS17, PIN4, CHCHD1, LOC113230, CACNA1F, CYB5D1, RAB20, ATF1, LOC100506125, AAAS, HIP1, LINC00485, VPS53, ZNF777, FIBCD1, ERLN, GAD1, AP1G1, LYRM1, THYN1, WASHC3, TRAV12-1, SLC25A53, MRM1,
LKAAEAR1, MNX1, RASSF6, SLC38A5, SSRP1, KGD4, MTSS2, H1-3, LRRC61, ADGRE2, GEMIN8, ANAPC15, CHST13, KIZ, H1-4, CAB39L, HSD11B2, MKKS, SLX4IP, BCDIN3D, F10, WFS1, ULK4, CGNL1, CYP2B6,
EMC6, LOC653739, SLC7A6, CCAR1, GTF2IRD1, NONO, CGREF1, ATF7, AIFM2, MCF2L-AS1, PRIM1, PTPRN2, PCID2, EPHB6, PDPR, NAA40, SPATA12

Low expression (182):
ADAMTSL4, TAAR9, GALNTL5, GC, RS1, NEXN-AS1, ZNF32-AS3, PGRMC2, GPR61, OR1F2P, MOV10L1, IGSF11, CEP85L, PLXDC1, COL22A1, ARB2A, HERPUD2, LOC442028, PLCD4, SST, CAMP, FAM30A, RXFP3, IL5, LOC100130452,
NPY5R, LOC541472, SIAE, SH3RF2, PCDH11Y, TMED3, TAAR1, TSC22D2, ALOXE3, PACRG, A1BG-AS1, LOC154872, SEMA3E, ZC2HC1B, SLC6A15, ZNF599, OR10A5, PUDP, OR1J4, AGTPBP1, LOC253044, EPAS1, LPIN1, KCNN3, NPY,
ZNF701, EDDM3B, FCAMR, ZNF655, ADAM32, GARIN3, LINC00311, HECA, CCNI, LOC100507403, ARHGEF15, SCLT1, PLPPR2, TBC1D4, EIF4ENIF1, FER1L5, TMEM212, ADAM2, OR1A1, WSB1, ROBO3, H2BW2, ZNF280A, USH2A, FAM184A,
DNAJB9, SSUH2, DENND3, FOXP1-IT1, CD55, ZNF264, PPARA, SESN2, SEZ6, PPP1R1A, PGLYRP4, LINC00474, LINC00301, PRKG1, SEPTIN7, LOC100130331, SEC16B, PCAT6, ZIM3, SLC22A12, ANO5, RNF112, ZNF586, SLC25A41, ZBTB41,
FAM182B, SLAMF8, LY6G6F, TRPA1, CUL7, ARK2N, EGFEM1P, FRS2, UCA1, ZNF471, RASD2, STARD6, NUCB1, ARMC2, JUNB, ARGLU1-DT, VAMP4, ZNF555, TMEM205, FOXF1, SEC24B, RABAC1, PSG1, GSDMC, ARMH1,
C10orf90, PRDM5, VTN, LINC00052, DYNLT5, HBP1, IL33R, ZNF548, STK17B, GLYAT, FAM167A-AS1, SLC66A2, CFAP184, FSHR, HPCAL4, KRT27, FCRL4, TNFSF4, ABCA12, EPHX3, PPP2R5B, TMC2, KRT71, SMAD4, GPAA1,
FLG2, VWA3B, OR10H3, LINC00851, ZNF829, CARTPT, DGCR5, ODAM, IL1A, SDK1, NOTCH2, DDIT4L, ASIC3, AKAP19, SLC2A13, ARHGAP6, PNPLA5, CST11, CIDEA, CPA2, BRDT, FIGLA, KIFC2, LOC100507156, WNT2B,
CCDC140, CCDC38, APOC3, HAPSTR1, HS3ST3B1, OTC, ZNF239
